# TTR

Organism: Homo sapiens
Source: miEAA, miRTarBase mature

microRNAs (21):
- hsa-miR-1304-3p
- hsa-miR-1915-3p
- hsa-miR-1976
- hsa-miR-2113
- hsa-miR-2355-5p
- hsa-miR-411-5p
- hsa-miR-4279
- hsa-miR-4735-5p
- hsa-miR-4772-3p
- hsa-miR-4775
- hsa-miR-5010-3p
- hsa-miR-512-5p
- hsa-miR-590-3p
- hsa-miR-6747-3p
- hsa-miR-6764-5p
- hsa-miR-6777-3p
- hsa-miR-6832-5p
- hsa-miR-6869-5p
- hsa-miR-6872-3p
- hsa-miR-6890-3p
- hsa-miR-6890-5p
